# Med1

Organism: Mus musculus
Source: miEAA, TransmiR Transcription factors precursor

microRNAs (491):
mmu-let-7a-2 mmu-let-7b mmu-let-7c-2 mmu-let-7g mmu-let-7i mmu-mir-100 mmu-mir-101a mmu-mir-101b mmu-mir-101c mmu-mir-103-1 mmu-mir-106a mmu-mir-106b mmu-mir-107 mmu-mir-10b mmu-mir-1190 mmu-mir-1192 mmu-mir-12180 mmu-mir-12181 mmu-mir-12182 mmu-mir-12184 mmu-mir-12185 mmu-mir-12186 mmu-mir-12187 mmu-mir-12188 mmu-mir-12191
mmu-mir-12192 mmu-mir-12193 mmu-mir-12196 mmu-mir-12197 mmu-mir-12201 mmu-mir-1249 mmu-mir-125b-1 mmu-mir-125b-2 mmu-mir-126a mmu-mir-129-1 mmu-mir-129-2 mmu-mir-1291 mmu-mir-1306 mmu-mir-130a mmu-mir-130b mmu-mir-139 mmu-mir-140 mmu-mir-142a mmu-mir-143 mmu-mir-145a mmu-mir-146b mmu-mir-147 mmu-mir-148a mmu-mir-148b mmu-mir-151
mmu-mir-15a mmu-mir-16-1 mmu-mir-17 mmu-mir-181a-1 mmu-mir-181b-1 mmu-mir-181c mmu-mir-181d mmu-mir-1839 mmu-mir-1843a mmu-mir-1843b mmu-mir-186 mmu-mir-188 mmu-mir-1892 mmu-mir-1893 mmu-mir-1894 mmu-mir-18a mmu-mir-18b mmu-mir-1902 mmu-mir-1904 mmu-mir-1907 mmu-mir-190a mmu-mir-191 mmu-mir-192 mmu-mir-1929 mmu-mir-1930
mmu-mir-1931 mmu-mir-1932 mmu-mir-1934 mmu-mir-1936 mmu-mir-1938 mmu-mir-194-2 mmu-mir-1942 mmu-mir-1943 mmu-mir-1945 mmu-mir-1946b mmu-mir-1947 mmu-mir-1948 mmu-mir-1949 mmu-mir-1950 mmu-mir-1955 mmu-mir-1956 mmu-mir-195a mmu-mir-1960 mmu-mir-1962 mmu-mir-1967 mmu-mir-1968 mmu-mir-1970c mmu-mir-1981 mmu-mir-1983 mmu-mir-199a-1
mmu-mir-199a-2 mmu-mir-199b mmu-mir-19a mmu-mir-19b-1 mmu-mir-19b-2 mmu-mir-1b mmu-mir-207 mmu-mir-20a mmu-mir-20b mmu-mir-210 mmu-mir-211 mmu-mir-2139 mmu-mir-214 mmu-mir-21a mmu-mir-22 mmu-mir-223 mmu-mir-23a mmu-mir-23b mmu-mir-24-1 mmu-mir-24-2 mmu-mir-25 mmu-mir-26a-1 mmu-mir-26a-2 mmu-mir-26b mmu-mir-27a
mmu-mir-27b mmu-mir-28a mmu-mir-290a mmu-mir-290b mmu-mir-291a mmu-mir-291b mmu-mir-292a mmu-mir-292b mmu-mir-293 mmu-mir-294 mmu-mir-295 mmu-mir-29a mmu-mir-29b-1 mmu-mir-301a mmu-mir-301b mmu-mir-302a mmu-mir-302b mmu-mir-302c mmu-mir-302d mmu-mir-3057 mmu-mir-3058 mmu-mir-3061 mmu-mir-3062 mmu-mir-3063 mmu-mir-3064
mmu-mir-3065 mmu-mir-3066 mmu-mir-3067 mmu-mir-3068 mmu-mir-3069 mmu-mir-3074-2 mmu-mir-3075 mmu-mir-3076 mmu-mir-3077 mmu-mir-3082 mmu-mir-3083 mmu-mir-3083b mmu-mir-3084-1 mmu-mir-3084-2 mmu-mir-3086 mmu-mir-3087 mmu-mir-3088 mmu-mir-3091 mmu-mir-3092 mmu-mir-3093 mmu-mir-3094 mmu-mir-3095 mmu-mir-3098 mmu-mir-30c-1 mmu-mir-30e
mmu-mir-3112 mmu-mir-3154 mmu-mir-320 mmu-mir-324 mmu-mir-33 mmu-mir-331 mmu-mir-338 mmu-mir-339 mmu-mir-340 mmu-mir-342 mmu-mir-343 mmu-mir-344d-1 mmu-mir-344d-2 mmu-mir-345 mmu-mir-346 mmu-mir-3473d mmu-mir-3473e mmu-mir-3473g mmu-mir-350 mmu-mir-3535 mmu-mir-3569 mmu-mir-361 mmu-mir-3618 mmu-mir-362 mmu-mir-363
mmu-mir-365-2 mmu-mir-367 mmu-mir-378a mmu-mir-3971 mmu-mir-423 mmu-mir-425 mmu-mir-484 mmu-mir-491 mmu-mir-497a mmu-mir-497b mmu-mir-500 mmu-mir-501 mmu-mir-504 mmu-mir-5046 mmu-mir-5098 mmu-mir-5101 mmu-mir-5103 mmu-mir-5104b mmu-mir-5112 mmu-mir-5113 mmu-mir-5114 mmu-mir-5121 mmu-mir-5122 mmu-mir-5123 mmu-mir-5124a
mmu-mir-5125 mmu-mir-5128 mmu-mir-5129 mmu-mir-5131 mmu-mir-5132 mmu-mir-5134 mmu-mir-5135 mmu-mir-5136 mmu-mir-532 mmu-mir-546 mmu-mir-5615-1 mmu-mir-5618 mmu-mir-5619 mmu-mir-5620 mmu-mir-5624 mmu-mir-5625 mmu-mir-5710 mmu-mir-582 mmu-mir-615 mmu-mir-6236 mmu-mir-6346 mmu-mir-6348 mmu-mir-6351 mmu-mir-6359 mmu-mir-6367
mmu-mir-6371 mmu-mir-6374 mmu-mir-6376 mmu-mir-6391 mmu-mir-6394 mmu-mir-6399 mmu-mir-6407 mmu-mir-6409 mmu-mir-6418 mmu-mir-6420 mmu-mir-6481 mmu-mir-6516 mmu-mir-6539 mmu-mir-6540 mmu-mir-6541 mmu-mir-6546 mmu-mir-664 mmu-mir-671 mmu-mir-6769b mmu-mir-677 mmu-mir-687 mmu-mir-688 mmu-mir-6896 mmu-mir-6897 mmu-mir-6898
mmu-mir-6899 mmu-mir-6900 mmu-mir-6901 mmu-mir-6903 mmu-mir-6904 mmu-mir-6905 mmu-mir-6907 mmu-mir-6908 mmu-mir-6910 mmu-mir-6911 mmu-mir-6912 mmu-mir-6913 mmu-mir-6914 mmu-mir-6915 mmu-mir-6917 mmu-mir-6919 mmu-mir-692-2 mmu-mir-692-3 mmu-mir-6920 mmu-mir-6921 mmu-mir-6922 mmu-mir-6924 mmu-mir-6926 mmu-mir-6927 mmu-mir-6928
mmu-mir-693 mmu-mir-6930 mmu-mir-6931 mmu-mir-6933 mmu-mir-6935 mmu-mir-6937 mmu-mir-6938 mmu-mir-6939 mmu-mir-694 mmu-mir-6942 mmu-mir-6943 mmu-mir-6946 mmu-mir-6947 mmu-mir-6948 mmu-mir-6949 mmu-mir-695 mmu-mir-6950 mmu-mir-6951 mmu-mir-6952 mmu-mir-6953 mmu-mir-6954 mmu-mir-6955 mmu-mir-6956 mmu-mir-6957 mmu-mir-6958
mmu-mir-6959 mmu-mir-6960 mmu-mir-6961 mmu-mir-6962 mmu-mir-6963 mmu-mir-6964 mmu-mir-6965 mmu-mir-6966 mmu-mir-6967-1 mmu-mir-6967-2 mmu-mir-697 mmu-mir-6970 mmu-mir-6971 mmu-mir-6975 mmu-mir-6977 mmu-mir-6978 mmu-mir-6979 mmu-mir-6980 mmu-mir-6981 mmu-mir-6984 mmu-mir-6986 mmu-mir-6987 mmu-mir-6993 mmu-mir-6994 mmu-mir-6996
mmu-mir-6997 mmu-mir-6998 mmu-mir-6999 mmu-mir-700 mmu-mir-7000 mmu-mir-7002 mmu-mir-7003 mmu-mir-7005 mmu-mir-701 mmu-mir-7011 mmu-mir-7012 mmu-mir-7014 mmu-mir-7016 mmu-mir-7017 mmu-mir-7019 mmu-mir-7021 mmu-mir-7022 mmu-mir-7023 mmu-mir-7024 mmu-mir-7026 mmu-mir-7027 mmu-mir-7028 mmu-mir-7029 mmu-mir-7030 mmu-mir-7031
mmu-mir-7032 mmu-mir-7033 mmu-mir-7035 mmu-mir-7036a mmu-mir-7036b mmu-mir-7037 mmu-mir-7038 mmu-mir-7039 mmu-mir-7042 mmu-mir-7046 mmu-mir-7047 mmu-mir-7052 mmu-mir-7053 mmu-mir-7054 mmu-mir-7057 mmu-mir-7058 mmu-mir-7059 mmu-mir-706 mmu-mir-7061 mmu-mir-7062 mmu-mir-7063 mmu-mir-7064 mmu-mir-7065 mmu-mir-7067 mmu-mir-7068
mmu-mir-7069 mmu-mir-707 mmu-mir-7071 mmu-mir-7072 mmu-mir-7073 mmu-mir-7074 mmu-mir-7075 mmu-mir-7077 mmu-mir-7078 mmu-mir-7079 mmu-mir-708 mmu-mir-7081 mmu-mir-7082 mmu-mir-7085 mmu-mir-7088 mmu-mir-7089 mmu-mir-7090 mmu-mir-7092 mmu-mir-7093 mmu-mir-7094-2 mmu-mir-710 mmu-mir-7115 mmu-mir-7116 mmu-mir-7117 mmu-mir-7119
mmu-mir-718 mmu-mir-719 mmu-mir-721 mmu-mir-7212 mmu-mir-7219 mmu-mir-7220 mmu-mir-7227 mmu-mir-7229 mmu-mir-7233 mmu-mir-7235 mmu-mir-7237 mmu-mir-744 mmu-mir-7578 mmu-mir-760 mmu-mir-762 mmu-mir-7648 mmu-mir-7649 mmu-mir-7650 mmu-mir-7652 mmu-mir-7655 mmu-mir-7656 mmu-mir-7658 mmu-mir-7661 mmu-mir-7663 mmu-mir-7665
mmu-mir-7668 mmu-mir-7669 mmu-mir-7670 mmu-mir-7671 mmu-mir-7674 mmu-mir-7675 mmu-mir-7676-2 mmu-mir-7677 mmu-mir-7678 mmu-mir-7687 mmu-mir-7688 mmu-mir-7a-1 mmu-mir-7b mmu-mir-8090 mmu-mir-8092 mmu-mir-8093 mmu-mir-8094 mmu-mir-8095 mmu-mir-8096 mmu-mir-8098 mmu-mir-8099-1 mmu-mir-8101 mmu-mir-8103 mmu-mir-8104 mmu-mir-8105
mmu-mir-8108 mmu-mir-8111 mmu-mir-8112 mmu-mir-8114 mmu-mir-8115 mmu-mir-8116 mmu-mir-8120 mmu-mir-872 mmu-mir-877 mmu-mir-9-1 mmu-mir-92a-1 mmu-mir-92a-2 mmu-mir-92b mmu-mir-93 mmu-mir-935 mmu-mir-9768
